GO term: endoribonuclease activity, cleaving miRNA-paired mRNA
Species: Gallus gallus
Database: Gene Ontology annotations
Description: Catalysis of the endonucleolytic cleavage of the mRNA in a double-stranded RNA molecule formed by the base pairing of an mRNA with an miRNA.
Identifier: GO:0090624
Parent terms: is a RNA endonuclease activity producing 5'-phosphomonoesters, hydrolytic mechanism
Aspect: molecular function
Evidence codes: IEA electronic annotation; ISS sequence or structural similarity

Genes annotated directly (2):
- AGO2 (argonaute 2, RISC catalytic component): enables, IEA
- AGO3 (argonaute 3, RISC catalytic component): enables, IEA; ISS
